# regulation of atrial cardiac muscle cell membrane depolarization

Organism: Canis lupus familiaris
Source: Gene Ontology annotations
Aspect: biological process
Evidence codes: IBA biological aspect of ancestor; IEA electronic annotation

Any process that modulates the establishment or extent of a membrane potential in the depolarizing direction away from the resting potential in an atrial cardiomyocyte.

Genes annotated directly (5):
- GJA5 (gap junction protein alpha 5): involved in, IEA
- SCN10A (sodium voltage-gated channel alpha subunit 10): involved in, IEA; IBA
- SCN2B (sodium voltage-gated channel beta subunit 2): involved in, IEA
- SCN3B (sodium voltage-gated channel beta subunit 3): involved in, IEA
- SCN5A (sodium voltage-gated channel alpha subunit 5): involved in, IBA; IEA

Identifier: GO:0060371
Synonyms: regulation of atrial cardiac muscle cell depolarization; regulation of atrial cardiomyocyte membrane depolarization
Parent terms: is a regulation of membrane depolarization
